GO term: equatorial microtubule organizing center
Species: Candidozyma auris
Database: Gene Ontology annotations
Description: A microtubule organizing center formed by a band of gamma-tubulin that is recruited to a circumferential band of F-actin at the midpoint of a cell and which nucleates microtubules from the cell division site at the end of mitosis.
Identifier: GO:0000923
Synonyms: EMTOC; equatorial microtubule organising centre
Parent terms: is a microtubule organizing center; part of cell division site
Aspect: cellular component
Evidence codes: IEA electronic annotation

Genes annotated directly (2):
- B9J08_003220: located in, IEA
- B9J08_005130: located in, IEA
